microRNA set: GO0045862 positive regulation of proteolysis
Species: Rattus norvegicus
Database: miEAA, miRWalk GO mature

microRNAs (1):
- rno-miR-290
